Organism: Homo sapiens
Source: miEAA, NPInter mature

microRNAs (3):
- hsa-miR-1271-3p
- hsa-miR-96-5p
- hsa-miR-219a-5p

microRNA set: RP11-746P2.3
